# atypical chronic myeloid leukemia, BCR-ABL1 negative

Organism: Homo sapiens
Source: Alliance of Genome Resources disease annotations
Evidence codes: IMP mutant phenotype

A myelodysplastic myeloproliferative neoplasm characterized by the principal involvement of the neutrophil series with leukocytosis and multilineage dysplasia. The neoplastic cells do not have a Philadelphia chromosome or the BCR/ABL fusion gene.

Associated genes (1):
- FGFR1 (fibroblast growth factor receptor 1): implicated, IMP PMID:15050920

Identifier: DOID:0060597
Synonyms: aCML; atypical chronic myeloid leukaemia; atypical chronic myeloid leukaemia BCR-ABL1 negative; atypical chronic myeloid leukemia; atypical CML; Ph1-negative myelogenous leukemia
Parent terms: is a myelodysplastic/myeloproliferative neoplasm; is a myeloid leukemia
